# PPARG (peroxisome proliferator activated receptor gamma)

Organism: Homo sapiens
Source: ChEA3, Enrichr query co-occurrence library
Content: the 300 genes that most often appear with the factor in gene lists submitted for enrichment analysis

Co-occurring genes (299):
EGR1, FOS, DLEC1, BHLHE40, CDKN1A, MYC, JUN, CD36, AURKB, LPL, HMOX1, NCOA3, CCND1, KLF4, PTGS2, CEBPA, HOOK2, CXCL10, SERPINE1, FABP4, CAV1, EPAS1, CXXC1, ATF3, LGALS3,
THBS1, IGFBP3, EGFR, DDR2, STAT1, MGLL, TGFBR2, FN1, DUSP6, ANXA1, TINAGL1, NRP1, SGK1, CCN2, VEGFA, PCDHB16, RGS2, TGM2, CD44, SMAD3, EDN1, IER3, CCL2, ICAM1, PTP4A3,
IGF1, PXDN, DUSP12, DUSP4, DDIT4, CXCR4, FHL2, CYP1B1, POLR2D, NR3C1, CEBPD, TGFBI, COL1A1, TIMP3, ADM, PLAU, G0S2, IL6, CNTN1, RUNX1, APOE, CXCL12, EMP1, EGR2, BCL2,
C3, ID1, GADD45A, GDF15, CEBPB, CHEK2, ETS1, FOSL1, ABCA1, CA2, S100A4, BCL6, MET, MLF2, KIT, GHR, MME, GATA3, HIF1A, FANCA, AHR, TLR4, ESR1, ID3, SERPINB8,
CSTB, LRIG1, MAFB, MGST1, TXNIP, PLPP3, INSIG1, NDRG1, CXCL2, CCNA2, SOX9, PDK4, VSIG2, STAT3, ANGPTL4, PRNP, IL1B, CCN1, ADRB2, SOAT2, CFD, GADD45B, SOCS2, ID2, TIMP2,
GPAT3, AKAP12, PKN1, FABP5P1, CDC20, ANXA3, ABCC3, TOP2A, LGALS1, COL4A1, NT5E, BMP4, AKR1B1, GSN, ZFP36, ELOVL6, NQO1, ANXA2, DHRS3, GATD3, PLIN2, TSC22D3, IRS1, PLA2G4A, LAMB3,
ITGA6, MMP9, APP, IL1R1, INHBA, TNC, IRS2, PRKAR2B, MMP2, SOCS3, CCND2, FGFR1, VIM, PLAUR, GPNMB, ALDH1A1, ZBTB16, DPYSL2, TFRC, HSPB1, VDR, PHLDA1, HPGD, TNFRSF21, TGFBR3,
NFIL3, NFKBIA, ETS2, BIRC5, KLF6, LPAR1, TRIB3, PYGL, CAT, VCAM1, FYN, CPA4, LGALS3BP, CD9, CAV2, CLU, MAOA, GBP2, IL1RN, CDK1, BMP2, ACSL1, FST, IGFBP5, PPARGC1A,
TNFAIP3, HBEGF, MITF, PXMP2, EFEMP1, PTGS1, CDKN2A, MEST, GATA2, PLAT, FASN, IFIT3, HTRA1, ENPP2, SERPINE2, RUNX2, THBD, PDPK1, GPX3, DPP4, PLPPR3, SLC2A1, NIBAN1, DAB2, NR4A1,
NFE2L2, JUNB, FOXO1, PRKCSH, PCOLCE2, MEF2C, SQOR, IRF1, MYL9, MYLK, CDK6, LCN2, PRKCH, TP53, SGK3, PLK1, LGALS12, CAVIN2, TIMP1, RGCC, GNAI1, KLF5, CD14, GPRC5A, COL4A2,
EBF1, ADAMTS1, NUPR1, PPARA, IGFBP6, SLC40A1, MAF, RRM2, EGLN3, NTRK2, PIK3R1, CD55, PDGFC, DUSP5, IL18, S100A6, PROS1, PRSS23, LGALS13, CIDEC, FZR1, SPARC, ADIPOQ, IGFBP4, CDKN2B,
EPS8, EDNRB, SELENOP, COL3A1, MGP, DGAT2, PRDM1, COL5A1, MRTFA, KRT19, FADS1, PLK2, S1PR1, DCN, PMAIP1, THRB, MYOF, EFNB2, ALDH1A3, ERRFI1, SLC7A11, CTSC, SEMA3C, BDNF
